Organism: Homo sapiens
Source: Harmonizome dataset PFOCR Pathway Figure Associations 2023
Set type: pathway

Genes (7):
- ESR2 (estrogen receptor 2)
- CYP19A1 (cytochrome P450 family 19 subfamily A member 1)
- COMT (catechol-O-methyltransferase)
- CYP11A1 (cytochrome P450 family 11 subfamily A member 1)
- PGR (progesterone receptor)
- AR (androgen receptor)
- SHBG (sex hormone binding globulin)

Gene set: PMC2864407__F1
Description of the sex hormone metabolic pathway: genes involved in synthesis, bioactivation, metabolism, and inactivation of estrogen and other hormones (Pathway Figure Optical Character Recognition, )
Study: PMC2864407
Link: https://pfocr.wikipathways.org/figures/PMC2864407__F1.html
